Organism: Homo sapiens
Source: ChEA3 tissue library, lung
Content: genes co-expressed with the factor in samples of this tissue

Co-expressed genes (300):
RCOR2, SCRT2, NCAM1, KCNH2, FNDC5, TMEM151B, AC152010.1, KCNA2, CPLX3, SOBP, DPYSL5, KCNJ4, NHLH1, CRMP1, CDK5R2, IGKV2OR2-10, DEFA6, TNNI1, KCNC1, XKR7, SYNDIG1, OLIG1, HPCA, RP11-635O16.1, CRHR1,
SEPTIN3, RP1-302G2.5, OR14A16, PDZD4, LZTS1, KLHDC8A, HMX2, COL11A2, MTCO2P12, ACTL6B, SRPK3, GPC2, CTNNA2, GRM2, OGDHL, CCDC92B, HOXC4, BTBD17, DRD2, STMN3, MCF2L, AZGP1P1, CBFA2T2, PDSS2, SH2D6,
RBFOX1, PSD2, PIMREG, PGBD4P5, ATG5, FEZF1, IGSF21, MYBPC2, SLIT1, TMPRSS5, RASD2, DSCAML1, DLGAP3, POU2AF2, NYAP1, COL9A3, HS6ST3, GJC3, AASDHPPT, SCRT1, PDE2A, AC245015.1, HES6, RAB39A, SLC8A2,
PRAME, NCAN, NOXO1, ANO7, BRSK2, SEMA6C, KIF1A, HEPACAM2, HMX3, RGS8, RIMS3, SCGB1D2, LRRC56, CELF3, RP4-604G5.3, L1CAM, RSPO4, LRRC14B, B4GALNT4, TMEM121B, RIMBP2, RUNDC3A, CDH22, IGLV11-55, NXPH4,
MAPK8IP2, POU4F1, ATP2B2, PCDH8, MAPK8IP1, SCG3, HTR3E, TMEM229A, CAMKV, FAM222A, BRSK1, NEUROD6, GNG13, EFNA3, PDIA2, ARNT2, NKAIN1, TFDP1, HMGB3P13, USP41P, KIF5A, CBLN1, ARHGEF19, CACNA1B, MAGEA9B,
NKX2-4, MARCKSL1, TMEM179, KCNH8, HRH3, TUBA1A, LINGO1, CELSR3, IL17RB, CHRNB2, SLC18A3, DGKZ, LILRP1, SPSB4, CCDC188, RHBDL3, GAL3ST3, MEX3A, LRRTM3, USP28, SYT7, CNPY1, PSD, GOLGA7B, CNTN2,
TSPOAP1, CHAT, CNIH2, FOXO6, UNC13A, ESPN, SH3GL2, INA, EMILIN3, WSCD1, NTN3, KCNQ2, MPP2, TMEM198, NRXN2, IGHVII-78-1, SCAMP5, BSN, PCP4, HDAC2, SV2B, TMEM178B, PLEKHG5, ADCY1, SNAP91,
HOXC9, POU2F3, QRSL1, DLL3, BMP7, ADORA1, DLAT, RPL5P19, CNGA3, ADAM22, MTRES1, CRHR2, RP11-1109M24.7, NEFH, KIF5C, ARHGAP20, NKAPD1, ST8SIA3, ATP1A3, KMT5C, SBK1, CHRM4, INSM1, CABP7, SOWAHA,
LMAN1L, PODXL2, FOXN4, BMF, GPR6, KCNQ4, DNAJC6, CRACD, RGS13, TUBB2B, MSANTD4, RBM38, IGHVII-62-1, MADD, CNR1, RP11-834C11.12, IGHVII-53-1, UMODL1, AZGP1, HCN4, LOC102724560, RTN3, PPM1E, CAMKK1, ADGRB2,
HOXA10, SRCIN1, BEX1, PLEKHG4B, TLCD3B, RP11-555K2.2, FXYD6, HOXC6, DPYSL3, SYP, TTBK1, NPPA, ATP8A2, MIR9-1HG, SS18L1, WNK2, PCMTD2, ANKRD13B, TMEM74, HCN3, B3GAT1, SLC67A1, MT3, ACTL8, SNAP25,
MTCL3, EN2, LARGE2, ADGRL1, ACKR3, JAG2, TLX1, STXBP5L, KIF19, CCDC177, CCDC14, MAST2, RIPPLY2, HGFAC, NAALADL1, TSHZ1, ATP2B3, VWA5B2, PAQR4, FBLL1, BCL7A, SULT4A1, DUSP26, CPLX1, LHFPL4,
ESPNP, STMN1, TIGD3, DGKI, STMN4, SPTBN4, RTN4R, FAR2P4, CHST8, UNC79, CYP4F27P, PRR36, ATOH1, IGSF9B, RP11-656G20.1, EPHA8, GP2, SMIM18, SRRM3, LSM14B, CELSR2, GDAP1L1, TMEFF1, MNX1, APBA2

Transcription factor: MYT1 (myelin transcription factor 1)
